Organism: Mus musculus
Source: Enrichr library Allen Brain Atlas
Set type: genes expressed above or below the brain average in a brain structure
Resource: http://www.brain-map.org/

Up-regulated or higher (301):
Atf6, Zfp366, Des, Serinc2, Zmat5, Myl4, Fbxl3, Gpr21, Dkk3, Khdrbs3, Dkc1, Cep250, Pip5k1c, Ikzf3, Taf9, Ndst1, Arc, Stub1, Ccdc86, Bcl11a, Fbxo46, Mcm7, Crnkl1, Gas2l3, Efna5,
Zdhhc9, Slc6a19, Cfap251, Slc41a2, Gk, Pde7b, Or2b11, Galnt6, Hdac4, Ankra2, Paics, Tm7sf3, Slc1a2, Akirin1, Lax1, Atg16l1, Ndfip2, Chsy3, Slitrk5, Klk9, Tent2, Batf2, Igsf21, Hs3st2, Nras,
Cckbr, Unc93a, Vps72, Pou2f2, Grm3, Limch1, Csnk1e, Clrn1, Tanc2, Ccn2, Trpc4ap, Bnip3, Dmc1, Cebpd, Znhit2, Scyl1, Prickle1, Cep55, Or2c1, Opn1sw, Mars2, Ndufs4, Hip1, Lrrc56, Trpt1,
Or1m1, Srpx, Actn4, Pak5, Mad2l1bp, Ccdc22, Ppm1l, Lrrc55, Rad18, Arhgap25, Nanos2, Cd46, Clspn, Sdk2, Cdk15, Gal3st1, Omd, C3ORF14, Leng9, Ier5, FCGR1A, Slc8a1, Six5, Tbrg1, Gc,
Ptpru, Slc37a1, Mmadhc, P4ha1, Lpcat3, Afap1l1, Grip2, Sgtb, Gng12, Spag6, Zw10, Ide, Stim2, Polr2f, Epn2, Spry2, CCL21, Mmp17, Slc35f1, Niban1, Gal3st4, Utp4, Rarb, Plxna2, Timm8b,
Wdr4, C17ORF49, Pip5k1a, Tut1, Dab2ip, Sytl2, Atoh8, Cxcl5, Lpcat4, Gpcpd1, Exoc8, Col24a1, Wnt10a, Myo9b, Inppl1, Foxo3, Cnpy4, Krt80, Nudcd3, Grpr, Pir, Med10, Zfp637, Banf1, Nek7,
Ash1l, Snrnp27, Rusc2, Pdlim1, Myof, Fgf9, Cuzd1, Ier3, Cchcr1, Vps8, Igfbp4, Nagk, Arhgef25, Ppp6r1, Insig2, Lamb3, Mms19, Rell1, Plekhb1, Diablo, Satb2, Klhl20, Gpd2, Adam10, Fgd2,
Arfgap3, Alkbh8, Elk3, Igsf9b, Sphk2, Klf9, Adck1, Trhde, Ccdc81, Vmp1, Klf5, Slc10a7, Cyrib, Chd2, Avp, Mical1, Gask1b, Col6a1, Il17ra, Golga7, Mtpn, Gpa33, B3galt1, Sfmbt1, Tpbg,
Fndc4, Pabpn1l, Tle4, Lcorl, Rnf130, Osbpl10, Prkcb, Disc1, Zdhhc5, Ptgs1, Srr, Lag3, Ints7, Arid3b, Jam3, Ppid, Polr3h, Efna1, B4galt6, Larp1, Rad54l, Dnase2b, Zfp182, Crx, Pdia5,
Mdp1, Pop4, Thbs4, Ghitm, Mphosph6, Ttc7, Add1, Tnfrsf8, Ppp1r9b, Kcnt2, Rock2, Ubxn6, Frmd8, Trappc6b, Mef2b, Camk2g, Dusp3, Krit1, Qtman, Spire1, Sema3e, Tbr1, Efhd2, Mapk9, Plaur,
Irx6, Tmod1, Apbb1, N4bp2l2, Stim1, Actr2, Gripap1, Ell2, Tmem33, Gpr82, Rp9, Satb1, Ddx27, Slc49a4, Pcdha12, Rassf2, C21ORF59, Ilf2, Cryba4, Mettl13, Man2b2, Ephb6, Prkar2b, Prkag2, Odam,
Psph, Nptx1, Pex12, Cacnb4, Cdh18, Stra8, Wdr91, Kif5c, Syt12, Fbxo36, Slc30a7, B3galt2, Septin7, Slc10a2, Esrp1, Csf3r, Kcnk2, Chmp1a, Nid1, Vipr1, Zfp281, Mapk8ip1, KIAA1462, Mvd, Cenpb,
Antxrl

Down-regulated or lower (300):
Lctl, Nrg4, Aldh9a1, Smad6, Prss42, Fchsd2, Cldn12, Amtn, Gpc5, Fabp12, Tnip3, Phospho2, Mmp3, Col9a1, Epyc, Dna2, Vsig2, Reg3g, Sfrp2, Dkk4, Spag1, Clrn3, Vasp, Zbtb7b, Decr1,
Ranbp6, Palb2, Relb, Chst7, Dpysl5, Uts2, P2ry10, Ankrd23, Trip4, Pde6a, CXORF23, Mogat2, Zmpste24, Mylk, Fbxw10, N4bp2, Col4a5, Zng1, Emp1, Itgb3bp, Dppa4, Slc29a4, Pla2g10, Slc17a2, Suv39h2,
Ctnnal1, Elmod2, ZNF438, Nutf2, Kctd5, Arhgef40, Ung, Gmps, Rasip1, Gp1ba, Rc3h1, Chpt1, Zfp618, Hoxb13, Sparc, Srprb, Cdkal1, Ptbp2, Prpsap2, Adamts18, Serpinf1, Rcbtb2, Mia2, Cfh, Kcne3,
Rhebl1, Colec11, Efemp2, Rit2, Bcs1l, Klkb1, Akna, Timp1, Fmnl3, Polk, Crlf2, Macrod1, Lrat, Chaf1a, Mc3r, Vwa5a, Tfpi, Adh7, Pank2, Cd247, Zfp263, C1ql2, Slc5a2, Bmp10, Sh2b2,
Or51s1, C16ORF52, Nrp2, Elovl3, Dpysl3, Elmo3, Cyb5d1, Csnk1g2, Slc17a6, Rab39a, Crispld2, Vash2, Megf11, Nags, Sox17, Bet1, Gtpbp10, Arrdc1, Dok7, ERVFRD-1, Tmem106c, Atp2c2, Zbtb41, Gch1, Tmem181a,
Mettl21a, Atf3, Samhd1, Vsx2, Gpr45, Cabp4, Prss41, Btd, Prdm14, Pknox1, Axin1, Aqp4, Krtcap3, Samd14, Lhx5, B4galnt2, Glra3, Kpna7, Lrp2bp, Bpifa1, Il17rc, Ngb, Rfx3, Adcy7, Cachd1,
Rpusd4, Trim56, Ppp2r2b, Slc22a12, Baiap3, Srpra, Gpc6, C15ORF26, Cdc50b, Uap1l1, Gp1bb, Bbs5, Sox13, Il13ra1, Ppih, Capn9, Acer3, Krcc1, Dlk1, Smpd2, C17ORF80, Pdgfd, Stat1, Steap3, Lox,
Pym1, Entpd2, Fign, Stat3, Sell, Isyna1, Tmem184b, Lhfpl3, Upk2, Tyr, Klhl34, Ppp4c, Or10q1, C2ORF61, Zfp521, Dnajc5g, Fzd8, Snx22, Plscr5, Vpreb3, Amy2b, Syt4, Mtss1, Map7d3, Nkiras2,
Spint2, Sox15, Mmel1, Aqp9, Ezr, Slc12a3, Tmem61, Get1, Chrm5, Syn3, Kcnh8, Ubl4a, Lsm3, Htr2c, Thumpd1, Elof1, Bpifa3, ZNF558, Mgp, Wbp2nl, Syap1, Tex101, Lrig1, Cyp2e1, Isl1,
Hoxb6, Masp2, Slc25a24, Maged2, Scara5, Adora3, Gabrq, Slc35a3, Letmd1, C21ORF62, Cmtm8, Cyp1b1, Pdgfrl, Ctss, Grm6, Cd8b1, Zfp217, Myl9, Cdh3, Reps1, Mfng, Frrs1, Ctf1, Tjp3, Cdhr2,
Il17rb, Cox16, Ttk, Armcx3, Asf1b, Mep1b, Actr5, Tktl1, Panx3, S1pr2, Snx20, Rab7b, Grb10, Wdr31, Klhl25, Grhl2, Snx4, Chtf18, Mlana, Tex261, Arl6, Pou4f1, Crebzf, Incenp, Nudcd2,
Myom3, Grk2, Styxl1, Fam89b, Gabrp, Arhgap36, Adgre5, Kctd4, Ostc, Fpgs, Ints4, Slamf7, NAT6, Arl10, C20ORF141, Mrgpre, Il27ra, Carmil3, Noxo1, Ccdc61, Vav1, Folr2, Txnrd2, Rec8, Itih3

Gene list: Primary somatosensory area, barrel field, layer 6b
